Organism: Arabidopsis thaliana
Source: AGRIS AtRegNet

Confirmed direct targets, PMID 25533953 (22):
- AT3G23090 (TPX2 (targeting protein for Xklp2) protein family)
- AT5G60720 (electron transporter, putative (Protein of unknown function, DUF547))
- ATCAD4 (GroES-like zinc-binding alcohol dehydrogenase family protein)
- BGLU46 (beta glucosidase 46)
- C4H (cinnamate-4-hydroxylase)
- CESA4 (cellulose synthase A4)
- CYP98A3 (cytochrome P450, family 98, subfamily A, polypeptide 3)
- GUT2 (Exostosin family protein)
- HCT (hydroxycinnamoyl-CoA shikimate/quinate hydroxycinnamoyl transferase)
- IRX1 (cellulose synthase family protein)
- IRX3 (Cellulose synthase family protein)
- IRX6 (COBRA-like extracellular glycosyl-phosphatidyl inositol-anchored protein family)
- IRX9 (Nucleotide-diphospho-sugar transferases superfamily protein)
- KNAT7 (homeobox knotted-like protein)
- LAC17 (laccase 17)
- MYB46 (myb domain protein 46)
- MYB52 (myb domain protein 52)
- MYB83 (myb domain protein 83)
- NAC083 (NAC domain containing protein 83)
- NAC101 (NAC-domain protein 101)
- PGSIP3 (plant glycogenin-like starch initiation protein 3)
- RIC2 (ROP-interactive CRIB motif-containing protein 2)

Transcription factor: ILR3 (AT5G54680)
